Organism: Homo sapiens
Source: ChEA3, ARCHS4 co-expression library
Content: the 300 genes whose expression follows the factor's most closely across public RNA-seq samples

Co-expressed genes (300):
CITED4 COL9A2 PPP1R27 CAP1 PLPPR3 YBX1 PPT1 BMP8B SHOX2 CEBPA AZU1 MEF2D SP9 NFYC CLEC11A RFLNB CDKN2C INPPL1 LONP1 VARS1 RECQL4 ALYREF AHRR BOP1 FBL
HDGF RPS16 GLO1 MYBL2 SF3A2 HMX3 HOMER3 P2RY2 UTF1 PABPC4 AKT2 LIPF U2AF2 KLF16 MAZ SCRIB P4HB ZNF598 TRIM28 SLC38A10 CBLIF PRRC2A CA2 FBXL19 DLX4
COX6A1P3 POLD1 NKD2 SLC25A10 RPL8 UBE2S AK2 FUT4 GFI1 ACTN4 PES1 CHERP LMNB2 SUPT5H RET GIPC3 LZTS2 DHX37 UBE2M CDK2AP1 PAF1 EIF4G1 GOLGA8N SAMD4B ATP4A
PRPF19 ERF HOXA11 WDR5 FOXD1 CDT1 CARD9 KDM4A DAZAP1 HNRNPL EEF2 PLEKHG2 NCLN SLC2A4RG CTPS1 CHI3L1 DDX54 CCT3 LMNB1 FNDC10 KIFC1 NELFB IRAK1 CA9 PKN3
CDC20 ATAD3A MRPL12 ADGRA2 BSG CLPTM1L NACC1 PRKCSH CLUH LRFN4 MFSD2A NOL6 DUS1L BAG6 MAFG BAHCC1 AKT1S1 PPP6R1 PGA5 CBX8 P3H1 E2F1 MARVELD1 RAB44 SMG5
SSU72 MYH11 IRX3 GALNT2 NOC2L ZNF787 EXO5 ZNF768 POLRMT ENTR1 HCFC1 INCENP ATP13A1 KIAA0930 ZMPSTE24 TOP1MT HNRNPU RPL35AP CHIA RNH1 CAPN15 NXF3 RPL29 CNN1 SSRP1
HNRNPAB PGA3 RPP25 GRIN2D SART1 RAVER1 SSBP4 EIF3B FBRSL1 TSSK5P LRRC59 SLC4A2 SF3B4 ATP4B TCF3 THOP1 CALR FSCN1 MTA1 TELO2 TOMM20 APH1A ANTXR1 TTC7A XAGE1A
TLX2 RPL12 RUMY3 CTAG2 HMX1 TRAF7 TMEM259 SNRPA HNRNPUL1 TBX1 CHAF1A NT5DC2 OTX1 SIX2 RNASE2 RPS2 CD70 RPS10 GOLGA8J TONSL SRRT MYBBP1A RPLP0 GCN1 CHTF18
TIMM50 SRM ECEL1 PSMD3 PRR12 RNPEP NBAS COL23A1 SENP3 RNF40 SLC7A5 HMG20B IPO7 CPSF1 LRRC45 PPP1R14B MTA2 MICAL1 SLC52A2 PLXNB2 TNRC18 SETD1A NR2F6 ASS1 DDX1
ZNF865 HPDL SAMD1 PKMYT1 IRF2BP1 REXO1 MBD3 XAGE1B DCAF15 FIBCD1 UBTF ZFP69 NSUN2 SAMD11 UBE2Q1 ARHGEF2 RCC2 PARP10 GANAB H2AX ARHGAP11A SCAF1 KCTD15 INTS1 CSNK1G2
PIEZO1 MOGS ZNF628 SYMPK LRPPRC PSMC4 SYDE1 HMX2 PFDN6 RBM42 AP3D1 DVL1 FOXM1 OSBPL5 DPP7 GJD3 CAD CARM1 WIZ RRS1 PTMS FUS IQGAP3 KLRG2 CBX2
TEAD4 SIX5 CCAR2 SDF4 OPLAH CENPB PYCR1 UPF1 RPL4 TFDP1 PELP1 PHB2 UBQLN4 TRIP13 PHF10 HYAL3 LY6K ATAD3B PCNPP3 TTLL12 TRAP1 IARS2 SERBP1 ENTREP3 ZMYND19

Transcription factor: BARX1 (BARX homeobox 1)
